Compound: SULFADOXINE
Species: Homo sapiens
Database: Probes & Drugs

Targets (5):
- ESR1 (estrogen receptor 1): biochemical pActivity 4.64
- FOLP: binding agent
- MAOB (monoamine oxidase B): inhibitor
- PF3D7_0810800: biochemical pActivity 7.14
- PPPK-DHPS: inhibitor; drug target
